Organism: Homo sapiens
Source: Human Phenotype Ontology gene annotations

Genes with this phenotype in their diseases (1):
- NHS (NHS actin remodeling regulator): Nance-Horan syndrome (ORPHA:627, frequent)

Phenotype: Semilunar tooth
An incisor with a half-moon shape incisal edge.
Identifier: HP:0033782
Synonyms: Crescent-shape tooth; Hutchinson incisor; Semicircular tooth; Tooth, semilunar
Parent terms: is a Abnormal incisor morphology
